Set: PMC5762897-41598 2017 18610 MOESM5 ESM.xlsx-SUM159 Migratory Versus CSC-Up-Regulated Overlap Migratory And ALDH
Species: Homo sapiens
Database: Enrichr library Rummagene signatures
Study: PMC5762897
Set type: gene sets mined from supplementary tables of open-access papers
Resource: https://rummagene.com/

Labelled up (22):
- DLC1 (DLC1 Rho GTPase activating protein)
- GPR87 (G protein-coupled receptor 87)
- PGM2L1 (phosphoglucomutase 2 like 1)
- MOXD1 (monooxygenase DBH like 1)
- NAV3 (neuron navigator 3)
- ENDOD1 (endonuclease domain containing 1)
- TLL1 (tolloid like 1)
- DSP (desmoplakin)
- LTBP1 (latent transforming growth factor beta binding protein 1)
- PPP1R14C (protein phosphatase 1 regulatory inhibitor subunit 14C)
- NT5E (5'-nucleotidase ecto)
- SORBS2 (sorbin and SH3 domain containing 2)
- TCF4 (transcription factor 4)
- DKK1 (dickkopf Wnt signaling pathway inhibitor 1)
- STON2 (stonin 2)
- DHRS2 (dehydrogenase/reductase 2)
- GABRG1 (gamma-aminobutyric acid type A receptor subunit gamma1)
- PTGS1 (prostaglandin-endoperoxide synthase 1)
- SCG5 (secretogranin V)
- GPNMB (glycoprotein nmb)
- LAMC2 (laminin subunit gamma 2)
- CCN2 (cellular communication network factor 2)
